PRKRA (Homo sapiens): relations recorded in MSigDB transcription factor motif sets

PRKRA has its expression controlled by FOXO4; HNF4A; SP1.